microRNA set: SP8
Species: Homo sapiens
Database: miEAA, miRTarBase mature

microRNAs (10):
- hsa-miR-208b-5p
- hsa-miR-6790-3p
- hsa-miR-6821-3p
- hsa-miR-208a-5p
- hsa-miR-192-5p
- hsa-miR-5579-3p
- hsa-miR-4453
- hsa-miR-3140-3p
- hsa-miR-4538
- hsa-miR-215-5p
